Gene list: Sulfasalazine
Species: Homo sapiens
Database: Harmonizome dataset CTD Gene-Chemical Interactions
Description: An azobenzene consisting of diphenyldiazene having a carboxy substituent at the 4-position, a hydroxy substituent at the 3-position and a 2-pyridylaminosulphonyl substituent at the 4'-position. (Chemical Entities of Biological Interest Ontology, CHEBI_9334)
Link: http://ctdbase.org/detail.go?type=chem&acc=D012460
Set type: chemical
Association: gene-chemical associations by manual literature curation
Measurement: association by literature curation

Genes (63):
ICAM1 IKBKB ITGAM ACTA2 SLC3A2 CDKN1A CD59 CXCL1 CTNNB1 ABCG2 IL2RA MAPK9 CXCL8 CAT NFE2L2 IL2 ALPI TNFSF11 SELE TPM3 MMP2 HIF1A INSR ABCC2 IL1B
NR3C1 MMP9 MTHFR MPO CSF2 ITGB2 NOS2 AIFM1 GSR TIMP1 CASP9 MICA CASP3 RELA DIO2 SLC7A11 VCAM1 IFNG IL12A NAT2 EGFR HGF IL6 COL1A1 GDNF
TYMP TNFRSF11B NFKB1 BAX HMOX1 TBXAS1 SLC46A1 PLA2G1B NFKBIA BCL2 IL12B TNF IL10
